Organism: Drosophila melanogaster
Source: TFLink, small- and large-scale evidence

Targets (1047):
syndapin, RhoGEF4, CG32536, Rip11, l(3)82Fd-RJ, Rop, Dfd, Dora, RhoU, Pur-alpha, Or9a, osi, CG3309, bark, Rab11, mRpS16, CG12075, velo, CG7156, Tdg, CG14755-RA, Chchd2, Nup98-96, CG11030, betaCOP,
toc-RF, sty, btd, CG15160, CG9304, MED21, lectin-28C, cic, Usp2, smg, Sirt2, CG11608, CG11815, Atg5, CG34203, Lrrk, Nup35, TfIIEalpha, CG15517, AIMP1, step, Dhc36C, Gprk1, Alh-RI, CG31279,
Rpn13, SRPK, CG6040, MagR, Pgant1, nej, BCAS2, SRPK-RA, CG31123, NiPp1, Vps4, Hr39, Rack1, CG3251, lin, ND-24, Vsx2, Ptp10D, BcDNA.GH03108, ND-B17, CG15742-RC, Lis-1, CG2116, IFT52, Duba,
BcDNA.GH08789, Optix, CG12237, tko, tzn, ss, Mvd, CG31751, gukh, CG3594, Atxn7, CG41378, NFAT, mip120, Gip, norpA, mRpL34, CG31279-RB, CG14414, Ras64B, CG9114, CG2924, CG9216, betaTub60D, CG8441,
solo, uzip, TMS1-RA, CG12123, RpL41, CG17454-RA, VhaM9.7-b, Pfrx, CG17691-RG, CG17494-RB, CG17746, cta, NaPi-III, CG1265, CG32473-RA, CG42360, CG11714, CG5273, Echs1, ND-75, snRNP-U1-C, RtcB, clu, cindr, CG14103,
baf, CG31999, Tim23, grnd, Act42A, mamo, corolla, ND-20, CG33170-RA, CG33453, COX8, Rubicon, lok, CG2790, Axud1, Mgat1, CG42340, BTBD9, Phf7, CG32306-RD, spg, Rab40, CG9175, CG11138-RC, RNASEK,
frtz, Fis1, ey, Mbs-RA, sn, CG31368, CG11608-RA, ACXD, pkaap, pdm3, Rh5, Mst85C, Serinc, CG5674, Eaf, Megf8, CG1628, CG12567-RC, spel1, car, Nipped-A, mRpL53, Cyt-b5, Adss, rush,
scat, apolpp, uri, Snx27, Not1, Nipped-B, Wdr33, spz, CG8155, CG40045, CG31626, Gbeta76C, pzg, CG5913, mnb, CG42258, Ccdc56, mRpL33, CkIIalpha, Pi3K92E, 14-3-3epsilon, CtsL1, CG17544, pnr, spirit,
spoon, ems, CG46311, N, Unr, regucalcin, Men-b, CG3918, mthl14, Cdc7, CG33067, oc, bbx, GC1, vig, CG14275, galectin, Mio-RE, HDAC6, Anp32a, CG42354, CG17681, CG9117, abd-A, cyr,
NHP2, Ing3, lap, Pfas, PolQ, CG18528, CG34199, Tgi, YME1L, kuk, CG17689-RA, LanB2, Gyc76C, BOD1, cos, lark, CG32638, CG10098, Syn2-RE, Adar, CG12567, S, NijB, mIF2, Drat,
fz4, STUB1, snRNP-U1-70K, Dronc, CG32022, unc, Syn2, Naus, sv, Pax, nuf, Sar1, CG18659-RA, PIP4K, Acsl-RA, Pka-C3, sp3, Atg8a, E5, CG6094, zf30C, CG10462, Dyrk3, Trx2, ERp60,
hts, Frl, inc, eIF4B, CG12929-RB, CG7227, klar, Ugt316A1, Dlg5, jagn, CG12863-RA, Usp39, ave, mei-217, CG7772, ND-B14.5B, CG12379, Pp2A-29B, CG3626, CG31441, eIF3c, CG30346, CG32772, Gen, RhoGAP100F,
cno, CG13531, CG8500, mei-218, CG14990-RA, Pop4, l(3)80Fj, CG11964, CG41128, CG10254, HP5-RB, Rab5, Bet5, CG11444, akirin, Not1-RE, CG6023, CG14710, wgn, Set2, CG34054-RA, Ccdc58, fru, gammaTub37C, jvl,
Arpc1, Bem46, Vha55, CG15514, Mic26-27, ctp, Sox102F, Pc, crc, Moe, CG15892, CG33155, Muted, Keap1, RpL36A, chn, Pym, Teh1, nuf-RB, CG4294, RpL11, CG5359, Nacalpha, CG5989, CG6805,
dbeta3GnT, kuk-RB, Tpst, ush, Alh, CG30289, ND-B8, Atpalpha, T48, Secp43, twr, CG17691-RE, nemy, Ufd1, barr, TwdlG, Mocs1, mRpL39, CG13896, mib1, CG14810, CG14130, DCP1, mRpL47, CG15739,
fs(1)h, dikar, CG11963-RB, CG34299, Dhx15, Ncoa6, simj, CG32473, Vps11, Rel, CG10602, ago, CG32301, CG33170, Slip1, CG7071, CG16849-RA, Rala, CG8490, Pde11, mGluR, AMPdeam, CG9902, Zyx, Sulf1,
CG9300, CG3040, Khc-73, PGAP5, Uba5, kz, p24-1, CG12213-RB, Sec8, Dhdds, CG10874-RB, Adck1, E(z), Tm1, Nrg, NTPase, MFS10, Alp12, Liprin-beta, CG7322, dx, CG11050, CycY, CG8020, Ocrl,
C3G, DNAlig1, HIP-R, mRpS21, Usp7, CG3045, egg, CG13192, gro, RpL23, CG32301-RC, CG2006, Sfmbt, CG33228-RA, gus, CrebB, sky, Vps36, CG17883, Mtp, lgs, bbc, CG6788, Fur1, RpS5a,
cg, bam, Dok, CG10026, MED26, Caper, CG13800-RA, Fuca, CG1632, CG12112, Actbeta, ebd1, Septin1, G9a, opa, CG17681-RA, Sec61beta, Mondo, EndoGI, Fem-1, Arf6, Eip75B, tun, Kif3C, Nelf-A,
wap, Mfe2, CG18081, sgg, Sxl, RpS21, Agpat4, CG2321, galectin-RA, mEFTs, CG2519, Dph2, CG31798, CG40045-RA, InR, ScsbetaA, CG14990, CG7168, mtm, Klp98A, ph-d, CG10333, Pfrx-RA, pho, agt,
apt-RB, Zip71B, Pax-RF, lbe, Sws1, CG31637, Rab26, Alhambra, Vsx1, CG2765, CG13484, CG12929-RA, lace, Plod, ND-B16.6, CG33177, muc, RpL4, CG32647, RpS14a, CG33228, Sirt6, Dlic, Mbs, FucTB,
Spt20, SNF4Agamma, CG8204, PhKgamma, aux, eIF4G2, CG15891-RA, CG15335-RB, vas, trx, CG10874, CG4360, Herp, Lac, Diap1, CG9380, CG9643, upSET, beta-PheRS, CG10283, HDAC6-RB, didum-RC, alt, Socs36E, GXIVsPLA2,
Apc, heph, mub, Drp1, en, Sec61gamma, Pof, Pgi, PolA1, BORCS5, ph-p, CG17385, Ilp5, Sec61alpha, CG6685, Dna2, CG10283-RB, dre4, CG44088, Gp150-RC, CG11071-RA, CG12974, CG13339, lt, Try29F,
CG32473-RB, ssp3, CG15445, atms, Plp, PolI, CG14647, nsl1, GCS2alpha, CG7326, CG43844, CG6479, Pp2C1, ro, CG31063, Naxe, CheB93b-RA, Asator, pont, CG3038, CG5087, Dip-B, Ptp52F, SelR, Meltrin,
Gp150, CG5916, grn, Cks30A, Rab11-RB, Sfxn2, Ent1, ast, Sap-r, UQCR-Q, NUCB1, Axn, l(3)80Fg, Dr, Hel89B, Thd1-RA, Pomp, CG31516, CG2931, hyd, CG4293, Rtnl1, fz, Nprl3, CalpA,
CCHa1-R, zip, CG4806, CG3364, Unc-76, CG12520, CG8405, Oda, Pen, Dg, 3, cyp33, CG12567-RE, l(3)82Fd-RN, Sbds, RpS8, glec, RIOK2, XRCC1, Rab30, mtSSB, Gnf1, Mgat2, PAN2, CG18259,
rho-7, slgA, Gga, ap, CG32194, RpL22, CG6282, Prp3, CG1677, Tpr2, Vha68-2, Trf4-1, Nep7, NSD, Lim1, Ptx1, tau, CG6154, DCTN3-p24, CG6878, NaCP60E, l(3)82Fd-RB, CG13671, crp, CG14860,
TORIP, SmD3, CG33111, CG4949, Arl5, CG32017, RpL27A, CG12986, CG42813-RA, CG12929, CG3358, MtnA, Myo31DF, yrt, l(3)psg2, Gorab, comt, CG15717, otp, CG18659, noi, Snx3, CheB93b, dpa, dup,
lobo, tay, CG12851, CG11658, l(3)82Fd-RG, LanB1, Mst36Fa, mod, Hsc70-4, MTF-1, CG18766, Ace, htk, CG6833, Chd1, Dnaaf5, CG5973, mtTFB1, MCU, Pxt, myo, Appl, mtd, RpS4, eIF4A,
eco, IntS6, Rheb, nrv2, spdi, l(3)82Fd-RM, Rint1, Rtnl1-RD, CG34346-RD, d4, CG15881-RA, CG2059, Map205, sktl, MFS16, mamo-RC, RpS14b, RpS12, sima, CG6962, SRPK-RC, Rpn6, kibra, Mdh2, alien,
CG5004, CG12219, unc-5, eEF1alpha1, Rad1, Fbxo42, Ald1, frj, mys, Spf30, RpS10a, regucalcin-RD, Rac2, E(bx), Tlk, krz, Nf-YB, trbd, Daxx, CG8036, CG8176, CG5439, Galphai, CG6791, jumu,
caup, Ulp1, CG12713, CG32409, Fkbp59, CG1998, mbc-RA, Tailor, RpS28a, tlk-RC, emb, Ltn1, CG42361-RA, Bcat, Svil, Cnot4, Boot, Vha16-1, TER94, Sin1, EMC2B, Tim9a, HP5, PhKgamma-RA, COX5B,
Map60, fuz, CG34054, retm, cype, Cdc14, fs(1)K10, CG13366-RB, wcy, CG9360, CG42526, CG3703, yellow-h, tamo, SRPK-RB, esc, ph-d-RB, Shc, Su(Tpl), Usp15-31, CG12065, RpS11, eff, lilli, Cadps,
idc, CG10171, pigeon, Oatp30B, Jupiter, Gbeta13F, Top1, CG11151, blanks, Oatp30B-RC, r2d2, Prosbeta2, Rbp1-like, sordd1, CCT2, l(3)82Fd-RQ, trem, mRpL13, CDK2AP1, Galphaq, Slmap, Doc1, Ogdh, scramb1, ATbp,
Rexo5, CG3009, Wdr62, hoip, RpL7A, Pka-C1, CG15435, Sirup, prage, Rca1, HIP, chif, RpS16, Acsl, zpg, CG4970, Arc1, CG16903, TfIIS, CG12213, RpS30, GstT3, c11.1, chic, PRL-1,
ras, Ubi-p5E, toc, cg-RF, Kdm3, ND-AGGG, mor, Mpcp2, unc-4, SREBP, MFS15, FeCH, hiw, sxc, Mdh1, RpL31, e(y)3, CG3847, HUWE1, CkIalpha, CG42361, CG4707, Npc2b, CG2852, dpr2,
CG6428, csw, coro, scny, CG12643, CG6511, cnc, nrm, CG45086, Plap, polo, CG12863, Egfr, RpL23A, CG11686, CG12253, Klp10A, wg, AGO1, fz3, Chpf, piwi, CG43658, sta, CG11859-RA,
tefu, CG32473-RC, RpS15, CG31036, Orct, CG5758, BckdhB, Tsp86D, disco, Ku80, CG13912, tweek, CG33047, Atox1, eIF2Bepsilon, mbc, CG43739, Rcd-1, Zfrp8-RA, CG42680, dmt, apt, Vps33B, Nadk2, CG11601,
sea, Cubn2, CG13339-RA, Rlip, CG6254, CG31643, CG3226, CG8298, Abl, didum, Orc5, CG15742, Neb-cGP, B-H1, trh, asrij, CG14464, hppy, Usp16-45, RhoGEF3, pod1, loaf, CG12772-RA, eIF4E1, CG33232-RA,
CG3698, CG3655, CG31626-RB, CG13917, CG1812, kdn, CG1416, UbcE2H, CG31922, CG5114, RpL17, Grip84, CG12054, CG9018, Top2, stx, CG32626-RD, Glyp, Su(var)2-HP2, Evi5, CG4927, JMJD6, Sox21b, RabGGTa, CG42810,
CG17691-RA, COX7AL2, nmo, CG11049-RE, CG13087-RA, CG42832, CG15715, CG6310, RhoGAP19D, Droj2, Nt5c, rtv, Mst36Fa-RA, Lnk, fl(2)d, for, toy, GlnRS, Tim17b1, CG14795, bbc-RB, bcd, CG32782-RC, RpL37-1, CG41378-RA,
ATPsynC, Srp54k, ND-B18, ImpL2, nod, alphaTub84B, CG8765, CG9344, CG3104, fax, Hydr1, Zfrp8, CG8249, Alg-2, gw, COX4, CG3815, Cyp1, CG3308, CG14929-RA, Pits, dco

Transcription factor: DnaJ-1 (DnaJ-like-1)
